# P04376 5HT4 type receptor mediated signaling pathway

Organism: Homo sapiens
Source: miEAA, miRWalk Pathways mature

microRNAs (42):
hsa-let-7b-5p, hsa-let-7e-5p, hsa-miR-1-3p, hsa-miR-100-5p, hsa-miR-101-3p, hsa-miR-103a-3p, hsa-miR-106a-5p, hsa-miR-10a-5p, hsa-miR-124-3p, hsa-miR-128-3p, hsa-miR-130b-3p, hsa-miR-148a-3p, hsa-miR-155-5p, hsa-miR-16-5p, hsa-miR-17-5p, hsa-miR-186-5p, hsa-miR-193b-3p, hsa-miR-19b-3p, hsa-miR-21-5p, hsa-miR-23a-3p, hsa-miR-26b-5p, hsa-miR-27a-3p, hsa-miR-27b-3p, hsa-miR-29c-3p, hsa-miR-30a-5p,
hsa-miR-324-5p, hsa-miR-331-3p, hsa-miR-335-5p, hsa-miR-34a-5p, hsa-miR-375-3p, hsa-miR-423-5p, hsa-miR-425-5p, hsa-miR-484, hsa-miR-505-3p, hsa-miR-589-3p, hsa-miR-7-5p, hsa-miR-744-5p, hsa-miR-92a-3p, hsa-miR-92b-3p, hsa-miR-93-5p, hsa-miR-98-5p, hsa-miR-99a-5p
